Organism: Drosophila melanogaster
Source: Gene Ontology annotations
Aspect: biological process
Evidence codes: IMP mutant phenotype

Genes annotated directly (1):
- Cap-D3 (Chromosome associated protein D3): involved in, IMP PMID:24204294

GO term: regulation of DNA double-strand break processing
Any process that modulates the frequency, rate or extent of DNA double-strand break processing.
Identifier: GO:1903775
Parent terms: is a regulation of DNA metabolic process
Regulates: regulates DNA double-strand break processing
